ASH1L (Homo sapiens): relations recorded in MSigDB transcription factor motif sets

ASH1L has its expression controlled by ETS2; HAND1; IL10; IRF2; MEIS1; MYB; RELA; TGIF1; YY1.